Organism: Homo sapiens
Source: Harmonizome
Statements describing functions of genes distilled from biomedical publications

ACTR6, AR, CBX5, HDAC5, LRWD1, SMARCAD1 (pericentric)
BMAL1, CLOCK, NR3C1 (diurnally)
CAMK1, CAMK1G, CAMK2B, CAMK4, TLR4 (camk)
ERBB3, FBN2, MYBPC1, PIP5K1C (contractural)
BDNF, DTNBP1, ICAM1, PRL, PTS, SLC6A4 (hva)
BMP7, CSH1, ICAM1, PROCR, SELE, VCAM1 (iliac)
GATA5, NOS3 (unicuspid)
HIF1A, SPP1 (tirapazamine; A member of the class of benzotriazines that is 1,2,4-benzotriazine carrying an amino substituent at position 3 and two oxido substituents at positions 1 and 4. (Chemical Entities of Biological Interest Ontology, CHEBI_78887))
APP, PICALM, SNAP91, SYP, VAMP2 (ap180)
ARSA, PSAP, SLC6A3, SLC6A4 (metachromatic)
BEST1, CRB1, MFRP, NOG, PRSS56, RDH12 (hyperopia)
C9orf72, COMT, TARDBP (stuy)
BAX, BCL2, CASP3 (dimethylformamide)
ACAD9, PDPN (rudiment)
BANF1, CRX, LEMD3 (man1c)
AMOTL1, IFIT1 (piv5)
CEACAM5, MUC2 (muc2cea)
ACE, ACTN3, IGF1 (extensor; A muscle that, upon contraction, tends to straighten a limb. The antagonist of a flexor muscle. (BRENDA Tissue and Enzyme Source Ontology, BTO_0000151))
RAD23B, XPC (mhr23ab)
CLEC6A, CLEC7A, MALT1, REL (dectin2)
CCND3, GSK3B (t283)
APOE, CYP46A1, PRND, PRNP (stidy)
APOBEC3G, DHX30 (package)
ERBB2, PPP2CA (py307pp2a)
ARMS2, C3, CFH, MICA, MT-ND2 (histoplasmosis; A primary systemic mycosis that results_in systemic fungal infection, has_material_basis_in Histoplasma capsulatum var capsulatum or has_material_basis_in Histoplasma capsulatum var duboisii, transmitted_by airborne spores and has_symptom nonproductive cough, has_symptom headache, has_symptom loss of appetite and has_symptom muscle pains. (Human Disease Ontology, DOID_1731))
ABL1, MIR4723 (mir4723)
MAGEA1, MAGEA3 (mage1)
AKR1C1, IL10, LIPE, LPL, PIBF1 (dydrogesterone)
CCL11, IKBKG, NFKB1 (incontinentia)
HLA-DQB1, HLA-DRB1, IL17A (birch)

Collection: GeneRIF Biological Term Annotations
